microRNA set: RNF130
Species: Homo sapiens
Database: miEAA, miRTarBase mature

microRNAs (1):
hsa-miR-320a-3p
